Organism: Homo sapiens
Source: Rat Genome Database Pathway Ontology annotations
Evidence codes: EXP inferred from experiment; IEA electronic annotation

Genes annotated directly (2):
- HPD (4-hydroxyphenylpyruvate dioxygenase): IEA from KEGG
- TAT (tyrosine aminotransferase): IEA from KEGG

Genes annotated directly: EXP from SMPDB; IEA from KEGG (5):
COQ6, COQ3, COQ5, COQ7, COQ2

Pathway: ubiquinone biosynthetic pathway
Those metabolic reactions involved in the biosynthesis of ubiquinone, also known as coenzyme Q. Ubiquinone is a member of the mitochondrial respiratory chain and plays important roles in cellular metabolism.
Identifier: PW:0000142
Parent terms: is a metabolic pathway of cofactors, vitamins, nutrients
